# vacuolar membrane

Organism: Homo sapiens
Source: Harmonizome dataset GO Cellular Component Annotations 2025
Set type: cellular component
Association: gene-cellular component associations from curated gene annotations
Measurement: association by literature curation

The lipid bilayer surrounding the vacuole and separating its contents from the cytoplasm of the cell. (Gene Ontology, GO_0005774)

Genes (57):
CHMP1A, VMA22, CHMP5, ATP6V0A2, STX17, CHMP2B, ATG16L1, ATP6V0D2, LAMP2, MAP1LC3A, SLC36A2, SH3GLB1, TCIRG1, RUBCNL, ATP6AP2, CHMP7, WDFY3, NPRL2, ULK1, VMP1, ABCB6, MAP1LC3C, ATP6V0D1, ATG4B, UVRAG,
ATP6V0A1, GABARAPL2, WDR59, VMA12, MAP1LC3B, RNF103-CHMP3, PRKD1, IRGM, VPS4A, MAP1LC3B2, CHMP4B, SLC36A1, SLC36A4, WIPI1, GABARAPL1, ATP6V1B1, ATP6V1F, TECPR1, ATG12, WDR81, TEX264, CHMP2A, ATG9A, GABARAP, CHMP4C,
SLC36A3, CHMP6, CHMP1B, WDR24, ATP6V0A4, ENTPD4, JMY

Link: http://amigo.geneontology.org/amigo/term/GO:0005774
